Kinase: IRAK2 (interleukin 1 receptor associated kinase 2)
Species: Homo sapiens
Database: KEA3, STRING.bind library
Content: physical partners from STRING

Interacting proteins (67):
A1BG-AS1 BIRC6 CASK DLG5 GRID2IP HMGB1 HSP90AA1 HSP90AB1 IGDCC3 IKBKG IL1A IL1B IL1R1 IL1RAP IRAK1 IRAK3 IRAK4 LNX1 LY96 MAGI3 MAP3K7 MIB1 MIB2 MYD88 NGF
NGFR PATJ PDZD2 PDZRN3 PDZRN4 PELI1 PELI2 PELI3 REL RNF151 RNF41 SGK3 TAB1 TAB2 TAB3 TIRAP TLR1 TLR2 TLR4 TLR7 TLR8 TLR9 TNFSF9 TOLLIP TRAF1
TRAF2 TRAF3 TRAF4 TRAF5 TRAF6 TRAF7 TRAP1 UBE2D1 UBE2D2 UBE2D3 UBE2D4 UBE2E1 UBE2E2 UBE2E3 UBE2N UBE2T UBE2V2
